Organism: Homo sapiens
Source: miEAA, miRPathDB Reactome mature

microRNAs (40):
- hsa-miR-30d-3p
- hsa-miR-30a-3p
- hsa-miR-4632-3p
- hsa-miR-139-5p
- hsa-miR-17-5p
- hsa-miR-6885-3p
- hsa-miR-27a-3p
- hsa-miR-543
- hsa-miR-324-3p
- hsa-miR-301b-3p
- hsa-miR-365a-3p
- hsa-miR-143-3p
- hsa-miR-454-3p
- hsa-miR-124-3p
- hsa-miR-301a-3p
- hsa-miR-200c-3p
- hsa-miR-152-3p
- hsa-miR-18a-3p
- hsa-miR-200b-3p
- hsa-miR-4693-3p
- hsa-miR-2054
- hsa-let-7a-5p
- hsa-miR-615-3p
- hsa-miR-433-3p
- hsa-miR-653-5p
- hsa-miR-130a-3p
- hsa-miR-145-5p
- hsa-miR-376c-3p
- hsa-miR-155-5p
- hsa-miR-429
- hsa-miR-4295
- hsa-miR-378a-3p
- hsa-miR-760
- hsa-miR-30e-3p
- hsa-miR-6730-5p
- hsa-miR-3666
- hsa-miR-3143
- hsa-miR-126-3p
- hsa-miR-6716-5p
- hsa-miR-200a-3p

microRNA set: Signaling by EGFR in Cancer
